negative regulation of mitotic spindle assembly checkpoint signaling
Schizosaccharomyces pombe, Gene Ontology annotations

Any process that stops, prevents, or reduces the frequency, rate or extent of negative regulation of mitotic spindle assembly checkpoint signaling.

Identifier: GO:0140499
Parent terms: is a negative regulation of cell cycle process; is a positive regulation of mitotic metaphase/anaphase transition; is a positive regulation of mitotic sister chromatid segregation; is a negative regulation of spindle checkpoint; is a regulation of mitotic cell cycle spindle assembly checkpoint
Regulates: negatively regulates mitotic spindle assembly checkpoint signaling
Child terms with annotated genes: deactivation of mitotic spindle assembly checkpoint (8)
Aspect: biological process
Evidence codes: IMP mutant phenotype

Genes annotated directly (1):
- bub3 (mitotic spindle checkpoint WD repeat protein Bub3): involved in, IMP PMID:28017606

Further genes annotated to more specific terms (8):
- dis2 (type 1 serine/threonine-protein phosphatase catalytic subunit Dis2)
- dnt1 (nucleolar protein Dnt1)
- klp5 (kinesin-8 family plus-end directed microtubule motor Klp5)
- klp6 (kinesin-8 family plus-end directed microtubule motor Klp6)
- par1 (serine/threonine protein phosphatase PP2A regulatory subunit B-56 Par1)
- par2 (serine/threonine protein phosphatase PP2A regulatory subunit B-56 Par2)
- spc7 (outer kinetochore KNL network protein, KNL-1 family member, blinkin, Spc7)
- ubc11 (ubiquitin-conjugating enzyme E2-C Ubc11)
